Organism: Homo sapiens
Source: ChEA3 tissue library, skin
Content: genes co-expressed with the factor in samples of this tissue

Co-expressed genes (300):
CPLX2, NEXMIF, RBFOX1, DACH1, RP11-780M14.1, SPTBN4, CNTN2, GFY, SEZ6L, KCND2, RP4-669B10.6, ADAD1, ATP2B3, GABRD, PSMA8, ASXL3, CNR1, NRXN1, CCER2, RP5-875O13.7, RP3-400B16.2, KCNH7, MYO3A, HEPACAM2, TAC3,
NHLH1, RPL12P9, INSRR, ESRRG, USH2A, C1QL2, TMBIM7P, MTCO1P31, ATOH1, DPP10, GTF3AP1, FZD3, TPSG1, UBE2MP1, MS4A12, GPR88, VDAC2P4, RP1-57E3.1, CTC-523E23.10, CTD-2525I3.8, RP5-1033H2.1, RP6-60B16.1, VN1R76P, PIP5K1B, FRG2EP,
MARK2P10, GRXCR1, AC114783.1, IL2, LINC03052, TRAV40, RP11-365D9.1, RP11-718L23.1, RP11-566K19.9, KLHL14, CTD-2012B7.1, OR13C3, KRABD5P1, SLC25A15P3, PRAMEF18, CTD-2151A2.2, GSG1L2, ODF1, GKN3P, ACTL6B, GPR156, H2AB2, RP11-121C6.4, RP11-486E2.1, ILDR2,
LRTM2, RP11-326L9.2, RP11-788M5.3, POU4F2, NXPE1, NXF5, RP11-424M22.1, UNCX, MYO15A, ANP32CP, LONRF2, CTB-88F18.4, OLIG3, MGAT3, RP11-335L23.2, RP11-528A10.1, KLHDC8A, USH1C, ZNF711, TMEM74, CNPY1, CELA2B, SYT9, AC009487.6, RPF2P1,
KCNH2, KCTD9P6, PRR18, CH507-42P11.1, RP11-248E9.7, MAP7D2, SETP22, ASCL1, SLIT1, DCC, ELAVL4, RLIMP2, SRRM5, RP3-450M14.1, LY6H, RGS6, KCNC1, PAX7, MED15P6, SYT13, SYN2, HIGD1AP5, KCNH6, OTOF, INSM1,
TMEM25, DLGAP2, SORCS3, SALL3, PLCH1, AUTS2, CELF3, ONECUT2, PKIB, GSX1, PCDH8, CLEC18C, TEX14BP, TMEM121B, DCX, CBLN2, RP11-213G2.3, CICP26, MTND1P28, STK25P1, CCNJ, SALL4P7, RP11-420O16.2, AC026150.6, CTC-338M12.13,
AC243790.1, RP11-101E5.7, TMEM200C, PPP3R2, AC097533.1, NEUROD6, CACNA1B, CPLX3, XKR7, LHX3, UNC5A, TLL1, SLC6A3, SIPA1L3, REPS1, NEFL, ADGRF5P2, SOX21, EFCC1, IQSEC3, RP11-550A18.1, LARP7P4, NOL8P1, RNF6P1, MTND2P6,
OPN5, KRT20, SRGNP1, SLC17A6, RP11-397G17.1, CKAP2P1, KIAA0319, ELAVL2, OPALIN, MEX3A, CTNND2, SLC25A1P1, RP11-183E9.2, FOXN4, VANGL2, CHRNA4, IMPDH1P11, PDIA2, GCG, IGSF21, DMP1, FAM180B, SCG3, CFAP251, KCNJ4,
ANHX, MSI1, OR4K7P, MTATP6P17, HNRNPA3P5, ACTR3BP2, AC078899.3, SLC15A5, RP11-665E10.1, SHISA7, SOX1, CDH23, RP11-986E7.2, OR8K2P, PTPRD, OTUD7A, SHC2, RALGPS1, ACTN3, OR4A3P, CNBD1, GALNT8, MESP1, RP11-310K10.1, SPPL2B,
RNASEH1P1, ZNF847P, ABBA01000934.1, TRIM74, CSRNP3, GUCY2EP, ADGRA1, CRYBA2, IGBP1P1, TMEM179, ARHGEF9, MROH5, ERVFRD-3, FAM90A24, FAM184A, SPRY1, MMP26, OR13A1, MTND5P32, RP11-14I2.2, CTD-2049O17.1, MAGEB6, CDH20, CTD-2033D24.2, TOX3,
KCNK10, NKAIN1, STXBP5L, MOXD2P, ST8SIA2, HOOK1, COX7A2P1, AC004381.8, MTND4P2, Z95704.3, PRR12, GFI1, SNAP91, SPSB4, SIX6, CA5AP1, GFRA2, DNTT, MTCYBP11, HTR6, HLA-DPA3, RP11-361A23.1, GPR139, RETNLB, DUX4L52,
FLRT1, CT476828.21, CT476828.5, TDRD6, CTD-2057J6.1, TUBA5P, RP11-1217F2.21, ASNSP6, OR5J1P, NDUFA3P6, GABRB2, FOXJ1, TRPC7, TRIM49B, SBK3, IRF5P1, F11, RTP1, RP11-12A20.8, OR8D4, SIGLECL1, LINGO2, RP11-597A11.3, RP11-504E21.1, SAGE4P

Transcription factor: CXXC4 (CXXC finger protein 4)
